# chromosomal disease

Organism: Rattus norvegicus
Source: Rat Genome Database disease ontology annotations
Further genes annotated only to more specific terms: 380
Evidence codes: ISO sequence orthology

A genetic disease that has material basis in extra, missing, or re-arranged chromosomes.

Genes annotated directly (1):
- Pot1 (protection of telomeres 1): ISO from CTD PMID:23502782

Identifier: DOID:0080014
Synonyms: Autosomal Chromosome Disorder; autosomal chromosome disorders; Chromosomal Disorder; chromosomal disorders; Chromosome Abnormality Disorder; Chromosome Abnormality Disorders
Parent terms: is a genetic disease; is a Congenital Abnormalities
Child terms with annotated genes: chromosomal duplication syndrome (101); autosomal dominant intellectual developmental disorder type FRA12A (1); mosaic variegated aneuploidy syndrome (7); Sotos syndrome (1); deafness, dystonia, and cerebral hypomyelination (1); Cornelia de Lange syndrome (12); Prader-Willi syndrome (9); Silver-Russell syndrome (10); branchiootorenal syndrome (10); Angelman syndrome (8); holoprosencephaly (43); Beckwith-Wiedemann syndrome (11); Thrombocytopenia 2 (2); Sex Chromosome Disorders (72); Isodicentric Chromosome 15 Syndrome (3); Chromosome Deletion (155)
